Organism: Homo sapiens
Source: ChEA3 tissue library, brain
Content: genes co-expressed with the factor in samples of this tissue

Co-expressed genes (300):
RPL31P33, RP11-310H4.6, CNN3, ASS1P11, CSNK1A1, KIF20B, RP11-315O8.1, RAD21, RP11-1281K21.3, AC072061.2, ZNF292, ALG10B, NCAPGP2, IVNS1ABP, KPNA3, PPWD1, DEPDC1, ASPM, HNRNPMP1, PGAM1P12, MIS18BP1, VN1R81P, TMEM33, CD164, BZW1,
PHLDA1, POLR2B, DCUN1D1, CTC-232H10.1, WEE1, PPP1CB, BANF1P2, C18orf54, THUMPD1, SGO2, UBA3, FNIP1, UBLCP1, PTPN12, ZNF518B, BNIP3L, ADAMTS3, ARL6IP1, EIF4E, WTAP, CBX5, COPB1, HMGCS1, ELOVL5, SLC38A2,
TTK, RC3H2, GPC6, TPT1P14, PRKD3, SEPTIN2, IQGAP1, BCLAF1, ARF6, CDK1, CAPZA1, ZMPSTE24, NUSAP1, SMARCAD1, STRN3, PCMTD1, CKAP2, FARSB, SEMA6A, EIF2S3, IDH1, RO60, CTD-2666L21.1, GNAI3, TMEM41B,
EPCIP, HMGA2, PAICS, CSTF1, MMS22L, TRIB2, EZR, ELK3, INTS7, SLC16A1, MTERF1, PHIP, WI2-2334D6.1, BCAT1, STMN1, TASOR, DDX3X, TLK1, ADAM10, LAPTM4A, MEX3C, CAMK2D, ZNF550, ROBO1, MAPK1IP1L,
ECT2, CASP3, FREM2, XPO1, FNDC3B, CA12, MTATP8P1, RBISP1, CKAP5, HTR1D, PAPOLA, TAS2R19, N4BP2, ZEB1, ZNF22, G3BP1, ZNF532, ADAM9, TSC22D2, TGFBR1, RP11-640M9.4, ZBTB10, ENAH, SNRPGP10, SEMA6D,
PPP2R5E, SRGAP2, NDC80, UBBP5, PELI1, WWTR1, RP11-726G23.12, UBE2G1, HAUS6, SSR1, RIMKLB, DUSP6, ZNF286A, ANXA8, OCLN, TEAD1, RSPRY1, EDEM3, BUB1, RP11-140L24.4, TOP2A, TMEM263, ANP32E, CCNG1, NUF2,
SPRY1, CTPS2, VMA21, MED17, MORF4L1, RHOJ, MELK, SRSF6, NPY2R, LDHB, PAX6, CKS2, ACP6, NCAPG, NUP205, HIF1A, CTD-2339M3.1, MARCKS, PTP4A1P4, RP11-12P19.2, PTEN, TMPO, SYPL1, TMEM123, MT-CYB,
CALU, UBE2D3, SET, DCUN1D4, LCORL, TMBIM6, ANGPT2, RP1-3E10.2, ETV5, SRP9, EIF4G2, FAT1, AC002429.4, GOLGA8K, ACVR2B, AKAP13, MLH1, C6orf62, ZFX, GJD4, LYPLA1, PPP6R3, RAB8B, TMEM168, C1GALT1,
PTPRG, DLD, FRRS1, TEX47, LBR, ADAMTS9, TCF12, CRBN, ARF4, ZNF260, COL6A5, SLC9A3P1, XRRA1, ZNF415, RP11-234B24.6, IL17RD, BAG4, HSP90B1, SNAPC1, MED21, YAP1, NEDD9, CCNT2P1, RP11-485B17.10, CDC25C,
CHD9, LAMC1, TOMM70, CTD-2116N17.1, WDFY1, PHF5AP1, PHF6, CLDN12, CALM2, NARS2, TMTC3, ALG9, PAFAH1B2, RAD51AP1, SATL1, ZNF644, MKI67, FANCM, SLC25A36, HEG1, PBRM1, RBPJ, EXTL2, ARHGAP19, CHD1,
EIF3E, FBN2, STT3A, ARID4B, RP11-113D6.10, TMEM209, NHSL1, TNKS2, HSPE1-MOB4, CBL, ST6GALNAC5, SVIL, SRGAP2C, FBXL7, EIF2S1, CEP162, ETNK1, ZNF624, ARID2, MSMO1, PALLD, PRTG, DDX5, RP11-1084J3.3, CCNB2,
TRPM7, PON2, RNF217, RESF1, MAGT1, MAMDC2, AC103563.4, SPDYE21, POT1, LCLAT1, RSL24D1P4, PTPRZ1, PLIN2, SERINC5, RACGAP1, MMP16, KPNA4, KBTBD2, ARHGAP11B, TSPAN6, GNB4, RP1-7G5.5, SKIL, DDX18, B3GALT1

Transcription factor: KLF3 (KLF transcription factor 3)
